# transferrin transport

Organism: Rattus norvegicus
Source: Gene Ontology annotations
Aspect: biological process
Evidence codes: IBA biological aspect of ancestor; IEA electronic annotation; ISO sequence orthology; ISS sequence or structural similarity

The directed movement of transferrin into, out of or within a cell, or between cells, by means of some agent such as a transporter or pore.

Genes annotated directly (4):
- Myo1b (myosin Ib): acts upstream of or within, ISO
- Rab11b (RAB11B, member RAS oncogene family): involved in, ISS; ISO
- Rep15 (RAB15 effector protein): involved in, IBA; IEA; ISO
- Snx3 (sorting nexin 3): acts upstream of or within, ISO

Genes annotated directly: involved in, IEA; ISO (4):
- Arhgap1 (Rho GTPase activating protein 1)
- Tfr2 (transferrin receptor 2)
- Tfrc (transferrin receptor)
- Lmtk2 (lemur tyrosine kinase 2)

Genes annotated directly: involved in, ISO (4):
Dnm2, Cltc, Hfe, B2m

Identifier: GO:0033572
Synonyms: melanotransferrin transport
Parent terms: is a iron ion transport; is a protein transport
